# AUA codon-amino acid adaptor activity

Organism: Candida albicans SC5314
Source: Gene Ontology annotations
Aspect: molecular function
Evidence codes: ISM sequence model

A triplet codon-amino acid adaptor activity that recognizes an AUA codon.

Genes annotated directly (1):
- tI(UAU)1 (tRNA-Ile): enables, ISM PMID:9023104

Identifier: GO:0033435
Synonyms: ATA codon-amino acid adaptor activity
Parent terms: is a triplet codon-amino acid adaptor activity
